Cell type: Macrophage, Brain
Species: Homo sapiens
Database: CellMarker 2.0
Cell Ontology: CL:0000235
Papers: Evidence of inflammatory cell involvement in brain arteriovenous malformations. Neurosurgery 2008 (PMID 18825001) | Neurocognitive and neuroinflammatory correlates of PDYN and OPRK1 mRNA expression in the anterior cingulate in postmortem brain of HIV-infected subjects. Journal of neuroinflammation 2014 (PMID 24405578) | TREM2 expression in the human brain: a marker of monocyte recruitment?. Brain pathology (Zurich, Switzerland) 2017 (PMID 28987033) | Single-cell profiling of human gliomas reveals macrophage ontogeny as a basis for regional differences in macrophage activation in the tumor microenvironment. Genome biology 2017 (PMID 29262845) | Increased macrophages and changed brain endothelial cell gene expression in the frontal cortex of people with schizophrenia displaying inflammation. Molecular psychiatry 2019 (PMID 30214039) | A case report of clonal EBV-like memory CD4 + T cell activation in fatal checkpoint inhibitor-induced encephalitis. Nature medicine 2019 (PMID 31332390) | Multiplexed imaging of immune cells in staged multiple sclerosis lesions by mass cytometry. eLife 2019 (PMID 31368890) | Gene expression profiling of single cell from archival tissue with laser-capture microdissection and Smart-3SEQ. Genome research 2019 (PMID 31519740)
Tissue: Brain
Condition: normal

Marker genes (76):
- CD68 (CD68 molecule): experiment (PMID 18825001, 24405578, 28987033, 31332390, 31519740, 32375811, 34619763, 35031058)
- FOSL2 (FOS like 2, AP-1 transcription factor subunit): single-cell sequencing (PMID 29262845)
- HLA-DQA1 (major histocompatibility complex, class II, DQ alpha 1): single-cell sequencing (PMID 29262845)
- SYNGR2 (synaptogyrin 2): single-cell sequencing (PMID 29262845)
- IQGAP1 (IQ motif containing GTPase activating protein 1): single-cell sequencing (PMID 29262845)
- PTPRC (protein tyrosine phosphatase receptor type C): reported as CD45; experiment (PMID 31368890, 35262217); review (PMID 33692572)
- ISG15 (ISG15 ubiquitin like modifier): experiment (PMID 35245443)
- MXD1 (MAX dimerization protein 1): single-cell sequencing (PMID 29262845)
- CLEC12A (C-type lectin domain family 12 member A): review (PMID 33789113)
- CD74 (CD74 molecule): single-cell sequencing (PMID 29262845)
- FXYD5 (FXYD domain containing ion transport regulator 5): single-cell sequencing (PMID 29262845)
- DOK3 (docking protein 3): single-cell sequencing (PMID 29262845)
- TNFSF13 (TNF superfamily member 13): single-cell sequencing (PMID 29262845)
- SELL (selectin L): experiment (PMID 31566584)
- BHLHE40 (basic helix-loop-helix family member e40): single-cell sequencing (PMID 29262845)
- TGFBI (transforming growth factor beta induced): experiment (PMID 34619763); single-cell sequencing (PMID 29262845)
- GPR65 (G protein-coupled receptor 65): single-cell sequencing (PMID 29262845)
- SIGLEC1 (sialic acid binding Ig like lectin 1): experiment (PMID 33609158)
- TMEM123 (transmembrane protein 123): single-cell sequencing (PMID 29262845)
- ITGA4 (integrin subunit alpha 4): review (PMID 33692572)
- IGF2BP3 (insulin like growth factor 2 mRNA binding protein 3): experiment (PMID 35031058)
- FPR3 (formyl peptide receptor 3): single-cell sequencing (PMID 29262845)
- MS4A6A (membrane spanning 4-domains A6A): single-cell sequencing (PMID 29262845)
- EMB (embigin): single-cell sequencing (PMID 29262845)
- CYRIA (CYFIP related Rac1 interactor A): reported as FAM49A; single-cell sequencing (PMID 29262845)
- FGR (FGR proto-oncogene, Src family tyrosine kinase): single-cell sequencing (PMID 29262845)
- CIITA (class II major histocompatibility complex transactivator): single-cell sequencing (PMID 29262845)
- DSE (dermatan sulfate epimerase): single-cell sequencing (PMID 29262845)
- ARG2 (arginase 2): single-cell sequencing (PMID 29262845)
- SPI1 (Spi-1 proto-oncogene): experiment (PMID 32341540)
- THBD (thrombomodulin): single-cell sequencing (PMID 29262845)
- S1PR1 (sphingosine-1-phosphate receptor 1): experiment (PMID 31566584)
- VOPP1 (VOPP1 WW domain binding protein): single-cell sequencing (PMID 29262845)
- CD163 (CD163 molecule): experiment (PMID 31519740, 33609158, 34059796, 34281603, 35090578)
- S100A11 (S100 calcium binding protein A11): single-cell sequencing (PMID 29262845)
- HLA: experiment (PMID 31368890)
- LYZ (lysozyme): experiment (PMID 34619763); single-cell sequencing (PMID 29262845)
- HLA-DMB (major histocompatibility complex, class II, DM beta): single-cell sequencing (PMID 29262845)
- CD93 (CD93 molecule): single-cell sequencing (PMID 29262845)
- SH3BGRL (SH3 domain binding glutamate rich protein like): single-cell sequencing (PMID 29262845)
- MS4A7 (membrane spanning 4-domains A7): review (PMID 33789113)
- TREM1 (triggering receptor expressed on myeloid cells 1): single-cell sequencing (PMID 29262845)
- PDE4B (phosphodiesterase 4B): single-cell sequencing (PMID 29262845)
- PLTP (phospholipid transfer protein): single-cell sequencing (PMID 29262845)
- SAMHD1 (SAM and HD domain containing deoxynucleoside triphosphate triphosphohydrolase 1): single-cell sequencing (PMID 29262845)
- HLA-DRB5 (major histocompatibility complex, class II, DR beta 5): single-cell sequencing (PMID 29262845)
- AIF1 (allograft inflammatory factor 1): reported as IBA1; experiment (PMID 28987033, 33936093, 35090578, 35262217)
- PTPN7 (protein tyrosine phosphatase non-receptor type 7): single-cell sequencing (PMID 29262845)
- TMEM119 (transmembrane protein 119): experiment (PMID 32341540)
- LYVE1 (lymphatic vessel endothelial hyaluronan receptor 1): experiment (PMID 33609158, 35090578)
- CYBB (cytochrome b-245 beta chain): single-cell sequencing (PMID 29262845)
- PIM1 (Pim-1 proto-oncogene, serine/threonine kinase): single-cell sequencing (PMID 29262845)
- PLAC8 (placenta associated 8): single-cell sequencing (PMID 29262845)
- CIB1 (calcium and integrin binding 1): single-cell sequencing (PMID 29262845)
- METRNL (meteorin like, glial cell differentiation regulator): single-cell sequencing (PMID 29262845)
- PU1: experiment (PMID 35262217)
- SPINT2 (serine peptidase inhibitor, Kunitz type 2): single-cell sequencing (PMID 29262845)
- NFIL3 (nuclear factor, interleukin 3 regulated): single-cell sequencing (PMID 29262845)
- LY6E (lymphocyte antigen 6 family member E): experiment (PMID 34619763)
- IL10 (interleukin 10): single-cell sequencing (PMID 29262845)
- IL1RN (interleukin 1 receptor antagonist): single-cell sequencing (PMID 29262845)
- MRC1 (mannose receptor C-type 1): experiment (PMID 32341540, 33609158)
- CD14 (CD14 molecule): experiment (PMID 30214039)
- PLBD1 (phospholipase B domain containing 1): single-cell sequencing (PMID 29262845)
- CYTH1 (cytohesin 1): single-cell sequencing (PMID 29262845)
- CCR7 (C-C motif chemokine receptor 7): experiment (PMID 31566584)
- GPR132 (G protein-coupled receptor 132): single-cell sequencing (PMID 29262845)
- IFITM2 (interferon induced transmembrane protein 2): single-cell sequencing (PMID 29262845)
- KYNU (kynureninase): single-cell sequencing (PMID 29262845)
- SLC66A3 (solute carrier family 66 member 3): reported as PQLC3; single-cell sequencing (PMID 29262845)
- CCR2 (C-C motif chemokine receptor 2): review (PMID 33692572)
- CX3CR1 (C-X3-C motif chemokine receptor 1): experiment (PMID 32341540)
- TCF7 (transcription factor 7): experiment (PMID 31566584)
- CREM (cAMP responsive element modulator): single-cell sequencing (PMID 29262845)
- F13A1 (coagulation factor XIII A chain): experiment (PMID 34619763, 35090578, 35245443)
- YAP1 (Yes1 associated transcriptional regulator): experiment (PMID 35031058)
